Organism: Homo sapiens
Source: Enrichr library Rummagene transcription factors
Set type: gene sets mined from supplementary tables of open-access papers
Resource: https://rummagene.com/

Genes (206):
VLDLR, GPAT3, IHH, EPRS1, IL2, NNMT, FMNL1, ACOT2, ASB1, LAMP3, LURAP1L, ZNF268, YPEL5, RND3, MLPH, DYSF, CEBPB, GHITM, FADS3, ZNF484, TSPYL4, BBS10, MOCS3, ARHGEF2, TRIB3,
BMAL1, PTN, GDF15, SLC7A5, HERPUD1, WIPI1, SS18L2, ATG3, DUSP6, DNAJB1, VARS1, TAB2, VEGFA, S100A6, KDM6B, ATAD2, SIAH1, TBPL1, KLF9, BRF2, NFE2L1, NUPR1, STEAP1B, AGAP1, SLC7A11,
FGF19, CDH24, ATOH8, TNFAIP6, CHAC1, CBX4, EEIG1, ATF6, ALOXE3, ANGPTL3, FARSB, ATF5, HARS1, SREBF1, DPYSL2, TLR2, SETX, MTA1, CXADR, KRTCAP2, JAG1, KDM7A, PACSIN2, PSEN1, TNFSF11,
NFIL3, HDAC8, TIPIN, EPO, YARS1, PLIN2, OTUB2, AKNA, KCTD14, EMILIN1, BCAT2, STC2, SLC38A2, PHYHD1, ACOT1, PTPRF, ZBTB38, XBP1, IFT172, ALDH1L2, PRDM15, APOE, SNAI3, CRISPLD2, CSTF2T,
HYOU1, MKNK2, ALDH18A1, LECT2, CNPPD1, TMEM11, DDR2, BECN1, CTCF, SNAI2, ABRAXAS1, ERLIN1, ALDH2, STOX1, ATG10, RHBDD1, EIF3C, CCDC9, SNCG, ZC3HAV1, NRIP2, LARP1, ARHGDIA, LGALS3, EVI2A,
AARS1, RGMB, CDSN, HFE, PSAT1, MTHFD2, SLC3A2, CEBPD, GPT2, ATG7, TXNRD1, CARS1, LONP1, CEBPG, ADORA2B, CDCP1, DNAJB5, GTPBP2, CLCN3, PRICKLE1, RUNX2, NCOA7, GADD45A, SLC20A1, DUSP1,
EIF3CL, ATF3, SLC7A1, ERO1A, MTM1, ASNS, STEAP1, DPF2, DNAJA3, LEPROTL1, MCL1, TARS1, JDP2, ZBTB18, ATG5, UBE2G2, PCK2, XPOT, TAF15, ANGPTL4, GFPT1, SESN2, ASCC2, TUFT1, PNLIP,
LZTFL1, PPARG, G0S2, SREBF2, GEMIN7, ZNF598, CYB5R1, WDR36, ABCC4, IARS1, NFU1, RHBDD2, MKX, HDAC1, CA9, PNRC2, PAQR3, NLRP1, AR, TXNL4B, CD74, CILK1, HSPA5, TSC22D3, GNPNAT1,
EIF2S2, FGF21, AP3S2, WARS1, HAS2, NARS1

Gene list: PMC9941348-Table 2.DOCX-0-Product Of Putative ATF4 Target Gene ATF4
Study: PMC9941348
